Gene set: Spondylocostal dysostosis 1
Species: Homo sapiens
Database: Enrichr library Rare Diseases AutoRIF Gene Lists
Set type: genes associated with a disease
Resource: https://amp.pharm.mssm.edu/geneshot/

Genes (29):
NOTCH2, CER1, HES2, TBX6, DLL1, CTNNB1, SMAD1, NODAL, SCD, TCF15, ARSD, HES7, EGF, NOTCH1, NOTCH3, DLL3, POFUT1, HES1, LRP6, MESP2, PTER, COG1, MYOG, HES3, HES5,
NOTCH4, JAG1, LFNG, SMAD2
